Organism: Homo sapiens
Source: Enrichr library PFOCR Pathways 2023
Set type: genes read from a pathway figure of a published paper
Resource: https://pfocr.wikipathways.org/

Genes (12):
BAD BRAF EGFR GRB2 IRS1 MTOR PDK1 PTEN RHEB TSC1 TSC2 TTF1

Gene list: PMC5592089 F1
Study: PMC5592089
